# KIN28

Organism: Saccharomyces cerevisiae
Source: YeastEnrichr library PPI Hubs BioGRID 2018
Set type: interaction partners of the named gene

Genes (57):
- JJJ3 (Jjj3p)
- CCR4 (CCR4-NOT core exoribonuclease subunit CCR4)
- RPC19 (DNA-directed RNA polymerase core subunit RPC19)
- SWI5 (DNA-binding transcription factor SWI5)
- URA7 (CTP synthase URA7)
- RAD23 (Rad23p)
- DHH1 (DExD/H-box ATP-dependent RNA helicase DHH1)
- SCT1 (bifunctional glycerol-3-phosphate/glycerone-phosphate O-acyltransferase SCT1)
- SEC2 (guanine nucleotide exchange factor SEC2)
- SSL2 (TFIIH/NER complex ATPase/helicase subunit SSL2)
- CMR3 (Cmr3p)
- YLR287C (uncharacterized protein)
- ATG3 (Atg3p)
- RVB2 (RuvB family ATP-dependent DNA helicase reptin)
- CAK1 (cyclin-dependent protein kinase-activating kinase CAK1)
- YTM1 (Ytm1p)
- RGR1 (Rgr1p)
- HOG1 (mitogen-activated protein kinase HOG1)
- SRB2 (Srb2p)
- ATS1 (Ats1p)
- PCL10 (Pcl10p)
- RPP2B (ribosomal protein P2 RPP2B)
- BUD4 (Bud4p)
- CCT6 (chaperonin-containing T-complex subunit CCT6)
- SCO2 (putative thioredoxin peroxidase SCO2)
- SSU72 (RNA polymerase II subunit A C-terminal domain phosphatase)
- FRS1 (phenylalanine--tRNA ligase subunit beta)
- MED4 (Med4p)
- DRE2 (electron carrier DRE2)
- CCL1 (TFIIH complex kinase subunit CCL1)
- DPC29 (post-initiation translation factor DPC29)
- TFB4 (TFIIH/NER complex subunit TFB4)
- RPB2 (DNA-directed RNA polymerase II core subunit RPB2)
- RRP1 (Rrp1p)
- SHP1 (protein phosphatase regulator SHP1)
- ARP8 (Arp8p)
- MTW1 (MIND complex subunit MTW1)
- LYS12 (homoisocitrate dehydrogenase)
- SSB2 (Hsp70 family ATPase SSB2)
- DRS1 (putative ATP-dependent RNA helicase)
- RTT106 (Rtt106p)
- TFA2 (transcription factor TFIIE subunit TFA2)
- CDC28 (cyclin-dependent serine/threonine-protein kinase CDC28)
- MPT5 (Mpt5p)
- CDC37 (Hsp90 co-chaperone CDC37)
- POL30 (proliferating cell nuclear antigen)
- TFB1 (TFIIH/NER complex subunit TFB1)
- VHR2 (Vhr2p)
- TFB3 (TFIIH/NER complex subunit TFB3)
- SSL1 (TFIIH/NER complex subunit SSL1)
- FAP7 (nucleoside-triphosphatase)
- SSN8 (cyclin-dependent protein serine/threonine kinase regulator SSN8)
- TFA1 (transcription factor TFIIE subunit TFA1)
- RAD3 (TFIIH/NER complex ATP-dependent 5'-3' DNA helicase subunit RAD3)
- RPO21 (DNA-directed RNA polymerase II core subunit RPO21)
- HTZ1 (histone H2AZ)
- HNT1 (adenosine 5'-monophosphoramidase)
